Organism: Sus scrofa
Source: Gene Ontology annotations
Aspect: biological process
Evidence codes: IEA electronic annotation

Genes annotated directly (2):
- ST3GAL1 (ST3 beta-galactoside alpha-2,3-sialyltransferase 1): involved in, IEA
- ARG2 (arginase 2): involved in, IEA

GO term: negative regulation of activated CD8-positive, alpha-beta T cell apoptotic process
Any process that stops, prevents or reduces the frequency, rate or extent of activated CD8-positive, alpha-beta T cell apoptotic process.
Identifier: GO:1905403
Synonyms: down regulation of activated CD8-positive, alpha-beta T cell apoptotic process; down regulation of activated CD8-positive, alpha-beta T lymphocyte apoptotic process; down regulation of activated CD8-positive, alpha-beta T-cell apoptotic process; down regulation of activated CD8-positive, alpha-beta T-lymphocyte apoptotic process; down-regulation of activated CD8-positive, alpha-beta T cell apoptotic process; down-regulation of activated CD8-positive, alpha-beta T lymphocyte apoptotic process
Parent terms: is a negative regulation of T cell apoptotic process; is a regulation of activated CD8-positive, alpha-beta T cell apoptotic process
Regulates: negatively regulates activated CD8-positive, alpha-beta T cell apoptotic process
